PF-04691502
Homo sapiens, Probes & Drugs

Targets (6):
- AKT1 (AKT serine/threonine kinase 1): cellular pActivity 8.42
- MTOR (mechanistic target of rapamycin kinase): biochemical pActivity 7.8
- PIK3CA (phosphatidylinositol-4,5-bisphosphate 3-kinase catalytic subunit alpha): biochemical pActivity 8.8
- PIK3CB (phosphatidylinositol-4,5-bisphosphate 3-kinase catalytic subunit beta): biochemical pActivity 8.8
- PIK3CD (phosphatidylinositol-4,5-bisphosphate 3-kinase catalytic subunit delta): biochemical pActivity 8.8
- PIK3CG (phosphatidylinositol-4,5-bisphosphate 3-kinase catalytic subunit gamma): biochemical pActivity 8.8
